Corticosterone Methyl Oxidase I Deficiency (CMO I)
Mus musculus, PathWhiz, Enrichment Map gene sets

Identifier: PW000553
Note: members projected from human orthologs

Genes (11):
- Cyp11b2 (cytochrome P450, family 11, subfamily b, polypeptide 2)
- Cyp17a1 (cytochrome P450, family 17, subfamily a, polypeptide 1)
- Cyp11a1 (cytochrome P450, family 11, subfamily a, polypeptide 1)
- Cyp21a1 (cytochrome P450, family 21, subfamily a, polypeptide 1)
- Akr1c6 (aldo-keto reductase family 1, member C6)
- Hsd3b1 (hydroxy-delta-5-steroid dehydrogenase, 3 beta- and steroid delta-isomerase 1)
- Hsd11b1 (hydroxysteroid 11-beta dehydrogenase 1)
- Hsd11b2 (hydroxysteroid 11-beta dehydrogenase 2)
- Akr1d1 (aldo-keto reductase family 1, member D1)
- Cyp11b1 (cytochrome P450, family 11, subfamily b, polypeptide 1)
- Hsd3b6 (hydroxy-delta-5-steroid dehydrogenase, 3 beta- and steroid delta-isomerase 6)
